transcription pausing by RNA polymerase II
Macaca mulatta, Gene Ontology annotations

A transcription halt following transcription initiation but prior to elongation, during which RNA polymerase II pauses approximately 20-60 nucleotides downstream of the transcriptional start site before proceeding into productive elongation. Transcription pausing starts following phosphorylation of the C-terminal domain (CTD) of RNA polymerase II subunit POLR2A at Ser-5 and stops following phosphorylation of POLR2A by the P-TEFb complex.

Identifier: GO:0160239
Synonyms: promoter proximal pausing by RNA polymerase II
Parent terms: is a RNA biosynthetic process; part of transcription by RNA polymerase II
Aspect: biological process
Evidence codes: IEA electronic annotation

Genes annotated directly: involved in, IEA (6):
NELFA, NELFB, NELFCD, NELFE, SUPT4H1, SUPT5H
